GO term: pentose transmembrane transporter activity
Species: Rattus norvegicus
Database: Gene Ontology annotations
Description: Enables the transfer of a pentose sugar from one side of a membrane to the other. Pentose is a monosaccharide with 5 carbon atoms.
Identifier: GO:0015146
Parent terms: is a monosaccharide transmembrane transporter activity
Aspect: molecular function
Evidence codes: ISO sequence orthology

Genes annotated directly (1):
- Slc5a3 (solute carrier family 5 member 3): enables, ISO
